Dip2a
Mus musculus, miEAA, miRTarBase mature

microRNAs (2):
- mmu-miR-17-5p
- mmu-miR-26a-5p
